# BIOCARTA_SKP2E2F_PATHWAY

Organism: Homo sapiens
Source: MSigDB 2026.2.Hs, BioCarta pathways

E2F1 Destruction Pathway. E2F-1 is a transcription factor that regulates the expression of genes involved in the cell cycle and that is involved in progression of the cell cycle from G1 into S phase. Over-expression of E2F-1 can induce cellular transformation and its under-expression can repress apoptosis. Association with the tumor suppressor Rb represses E2F-1 activity, and this repression is relieved when the cdk2/cyclin E complex at the G1 to S phase transition phosphorylates Rb. Like many cell cycle regulators, E2F-1 is regulated through phosphorylation by a cyclin-dependent protein kinase, cdk2/cyclin A, and by proteolytic degradation. Phosphorylation of E2F-1 by cdk2/cyclin A leads to E2F-1 inactivation, blocking DNA binding. E2F-1 is also regulated through degradation in the proteosome at the S/G2 transition. The F box complex that degrades E2F-1 contains components shared with the complexes that target other cell cycle factors for degradation. The F box protein that specifically recruits E2F for ubiquitination and degradation is Skp2. Other components of the SCF complex include Skp1, Cul1, and cdc34. Skp2 expression is cyclical, increasing in the S/G2 transition as E2F-1 is degraded. Knowledge of E2F-1 activity and its regulation form part of the complex set of interactions regulating the cell cycle and potential targets for the treatment of cancer.

Members (10):
- CCNA1 (cyclin A1)
- CCNE1 (cyclin E1)
- CDC34 (cell division cycle 34, ubiquitin conjugating enzyme)
- CDK2 (cyclin dependent kinase 2)
- CUL1 (cullin 1)
- E2F1 (E2F transcription factor 1)
- RB1 (RB transcriptional corepressor 1)
- SKP1 (S-phase kinase associated protein 1)
- SKP2 (S-phase kinase associated protein 2)
- TFDP1 (transcription factor Dp-1)
